# intracellular (part 3 of 3)

Organism: Homo sapiens
Source: Harmonizome dataset COMPARTMENTS Text-mining Protein Localization Evidence Scores
Set type: cellular component
Association: protein-cellular component associations from automated text-mining of biomedical literature
Measurement: association by text-mining

The living contents of a cell; the matter contained within (but not including) the plasma membrane, usually taken to exclude large vacuoles and masses of secretory or ingested material. In eukaryotes it includes the nucleus and cytoplasm. (Gene Ontology, GO_0005622)

Genes, continued:
CLEC6A, RBFOX1, FBXW8, RNF41, SOCS5, SLC25A1, ENTPD1, PRPS2, PIP5K1C, GPR152, AQP6, BIN2, BRS3, STX11, AHSA1, TRAP1, PAG1, WNT5B, PRPF18, CHDH, ERLIN2, CAMLG, BET1, POLR2G, SEPTIN11,
NMD3, ZHX1, MAP7, HESX1, C1R, RPL27, CDK20, ERCC6L, PNKP, SRD5A2, BCAS2, PDIA5, CNGB3, PAIP1, NPY2R, SPART, ITGB1BP1, ECI2, CDH17, CCL27, PPP1R7, IDI1, ZWILCH, KRT31, TMEM67,
CLEC7A, CSPG4, RGPD1, RAB23, ELOVL5, LCE3B, VPS36, HEBP1, RHCG, ABI3, PARP4, TUBG1, MIR222, NSG2, NCEH1, LGI1, GSPT1, TEAD1, PPP1R3C, IQGAP2, EFEMP1, AFF1, RAB24, HTR1F, DDX39A,
CDS2, CBX1, IGHV5-51, ACSS1, ACAP1, KLF8, LFNG, BBX, BST1, VPS16, PRPS1, SENP3, RBBP5, GDF6, SPAG1, CCNDBP1, OTX1, HINFP, SF3A1, FFAR2, VPS45, RERE, CYP4F2, RBPJL, SLA,
GBA2, CDKL5, APBA1, ADAMTS4, SLC22A5, HOXB9, RPP21, FABP2, MAP1LC3A, PSPH, DDI1, PSMD11, CBX4, RGS12, KCNK6, SYMPK, CRIP1, PKN2, CPT1C, SELENON, SETX, PTGER3, GREB1, SLC12A5, ZNF143,
LAD1, RCN1, LCOR, KIR2DL2, SGCG, AKAP4, PEA15, SPAG5, EIF3G, BYSL, CRLF1, GEMIN5, TFPI2, CTR9, SLC2A4, IGH, SRCIN1, MINDY3, ULK2, KMT5B, ABCC6, ZC3HAV1, UGT2B11, PCYT2, DNAJC19,
SPSB1, PHF13, ASAH2, SLC9A7, PHACTR1, SNX17, MKS1, DGKD, TSR1, SCGB2A1, HPS3, SOS2, OAZ3, TGFA, MAP4K4, G6PC2, KCNE2, FANCG, KCNK4, PIN4, TOR1A, POLR2I, NPM2, DLX3, SLC4A7,
ALMS1, GFI1B, EMC10, RIDA, CUTA, ADAMTS5, MYL11, ACVR1, SLC24A5, PANX3, GCN1, AGTRAP, IFITM2, PCM1, VANGL1, EIF3K, DDX53, CIZ1, QRSL1, ATP1B1, KRT84, DLGAP1, PCDH1, NDST1, PNPLA3,
ZAR1, LMX1A, CHMP1A, MGAT3, TIMM8B, MLEC, BCL2L2, SCFD1, MYBBP1A, RAB28, TRIAP1, LILRA6, IFT20, SELENOK, EHMT2, AQP11, ZC3H12A, CLCN6, MTA3, PPP1R1A, GEMIN4, POLK, DIRAS3, ARHGAP32, MOCS2,
NCOA4, APBA2, HJV, DDX3X, UTS2R, PTDSS1, TPSG1, MXD1, UNC45B, AP1M1, ZBTB7A, OTP, DHH, VAC14, TTC8, PRX, KCNJ9, DOK7, MYO3A, PTH2R, CLASP1, TMED10, TDRD1, EIF4H, USP15,
TOPORS, HFM1, PGAM5, GINS4, WNK3, ITM2B, ITPKA, XCR1, MALL, SFTPA2, SIGLEC7, ATP8A1, SMCP, DBNL, NNAT, YEATS4, TBPL1, FARS2, RBMX, MLH3, PDCD1, IFT172, SCRT1, STX18, RBM23,
SLC49A4, LRCH4, SLC29A3, KCNB2, IER3, MOV10, SH3PXD2B, SLC2A5, AEBP1, LAG3, RBBP9, MAPK4, FRAT1, HTR4, ABCC11, TAAR1, RRAGB, AHCYL2, CEP55, CXXC1, BAZ1B, CTNNBL1, DOCK11, CYP2R1, UFM1,
SEC31A, HOXB8, IL1R2, GRAP, CALY, EXT2, TRAPPC10, C1D, SNX5, ULBP1, SLC4A5, CAMK2D, TET3, ZNF266, RAB17, ARTN, CHRNA1, THTPA, A1CF, CCT3, SLC30A2, CEP192, AZGP1, SEC23A, PDZK1IP1,
MARK4, DRD5, PIK3R3, MEGF6, FMOD, RAB5B, STAP2, MAP2K6, ADARB1, TMEFF2, PTBP2, AHSP, MTHFD1, HPS4, SELENOM, CLC, SLC39A14, LMBRD1, ACTR3, CYP3A7, MAPKAPK3, TLE4, VPS33B, BOLL, MED23,
NCF2, KDM2A, BAP1, DSCAM, ECEL1, FRK, STK39, PDGFC, FBXO2, NDUFS1, IFNL1, UPK2, EVC, HMGCL, RGS10, OR2AG1, TDP2, OMG, HOXD13, RAB7A, PIPOX, NUDT9, SOX5, DYNC1LI1, SMG6,
TRIP11, MKNK2, RPS27, HDAC10, INSC, CPM, COTL1, MPP3, SFMBT1, SCYL1, PRDM9, ODF2, KMT2E, KLF15, GRHPR, BCAN, RPS25, MIR10B, MCHR2, EHD3, FOSL2, CHUK, TNFSF4, SLC6A3, SLC41A1,
KMT5C, INSRR, TIMM50, RRAS2, ACVR1C, ERV3-1, TRPS1, DEFA5, TMEM132D, FXYD3, CYP4B1, CBX8, CORIN, SLC10A3, SH3RF1, RPAP3, CD1E, RHBG, VEGFD, HOXB13, IFI35, CCN3, ARHGEF6, CACNA1F, MLXIP,
NKD1, GIPR, ITGA7, PSMB6, KLF11, MAP4K3, CRYGB, PEX26, PTPRM, SLC25A12, LAIR1, CERS1, UXT, SNX3, PPM1B, SPIB, EPHA7, PRMT6, BCAM, NPR2, HOMER3, CSDE1, UTF1, MUC7, STAG3,
ZIC1, RGS8, IGFBP4, VILL, KYNU, RGS7BP, HIPK1, CRLF2, TAGLN2, GAL3ST1, NUDT2, CRYM, SEMA3F, CYSLTR1, JMY, SELENOH, CLGN, CHMP5, ERH, ASIC3, SLC25A37, TNFSF8, PACRG, DNPEP, PERP,
KIFAP3, PGPEP1, ORM1, HSPB2, MYOZ1, POLR3GL, PLPP3, FMNL1, SRSF4, RBBP8, TRIP12, PGK2, NMNAT3, COL7A1, MAN2A1, PRPF6, OR1J2, NELFB, EPHB1, UQCRC2, ST6GALNAC1, BMPER, VPS39, NRXN1, THOC5,
FTSJ1, NLGN3, NOP53, NDUFV2, CELA3B, SIN3B, GPR37, MXD4, NLRP5, SHF, B3GALT4, SLC6A8, IRAG1, NCALD, GGCX, TRAPPC9, MAPK6, CBX2, CNTROB, SGO2, MAGI2, CTBS, HIVEP2, PCCB, ZNF222,
OGFR, CD2BP2, PIWIL4, SNTA1, GRIN1, RBM8A, FAF2, SEC24D, GABPA, PRG1, SCD5, ATP6V1B1, CNOT6, REG1A, ZC3H12D, SH3GLB1, TADA3, VIPR2, TLX1, U2AF1, RAB31, SDSL, OXR1, MT1E, BMP1,
SIGLEC8, DDX41, TREM2, FBP2, CXCR6, CHPT1, NANOS1, THBS2, AKR7A3, ETFB, MARVELD2, NCKIPSD, QPCT, GYS1, TNFRSF19, PACSIN2, CARMIL1, SYNPO2, CDCA5, TRAK2, BPTF, RBM5, DUSP12, DKKL1, NMNAT2,
CCT6A, NDUFS8, ARHGAP45, ZNF35, CD164, AVPR1B, MMS19, RPL41, NDUFV1, MIPEP, TRPM2, LYNX1, ADGRB1, MS4A1, LPXN, CELA1, SLC28A2, HES7, MIR22, SLC19A2, SYPL1, MSRB3, EIF1AX, PSMB7, LIAS,
TP53BP2, CD300A, POLR2E, MTCH2, TRMU, RIOK2, SIGLEC9, STX17, TMOD3, OXA1L, LCN1, CREB3, ZFP36L1, GNAI2, PELI1, LIPT1, HOXA13, EFNA2, LMO1, MSL3, SPPL2A, PIGP, NOTUM, AIMP2, STAB1,
MAL2, PACSIN3, ADAP1, CRNN, CLIC2, PPP1R10, CTRC, SRMS, DPP10, SYNPR, NUP93, FZD9, NLRP4, XYLB, TUFM, RHOBTB2, CKS1B, TNXB, AIPL1, GFRA1, TRIM33, REXO1L1P, BCL9L, VSNL1, ARFRP1,
EMP1, DCAF7, MYO1D, STXBP2, SCAMP1, RPL23, BCCIP, NSL1, MBOAT4, COQ7, CYP4F3, TCAP, SLC15A4, HNRNPAB, SMC4, PARVB, NFKBID, CREB3L2, NEK7, CENPU, LIMA1, PIGN, SH3BP2, FUBP1, AAMP,
VAMP7, SPRY4, RAB12, PABPC4, WNT9B, NPY1R, NDUFA9, GOLGA5, GKN1, E4F1, FA2H, C5AR2, PLEKHB1, GBP2, ALDH1A3, PPRC1, PRPF31, KCNC4, RARS2, ACOD1, CCDC6, LDLRAD4, NCKAP1, MBTPS2, TLX3,
SF3B2, RASA3, SESN3, DMAP1, LAMTOR5, ARVCF, UPK1A, ZNF384, TK2, SGK3, DPEP1, CPEB2, RBMXL1, CPA2, TULP1, SLC28A1, TMEM70, PASK, SH2D2A, GLRX3, DDX23, TDRD7, TNFSF14, PDE8A, RBBP6,
PANX2, RPL24, KCNK18, KCNQ4, RPS21, GARS1, RPP38, PAK6, ELP2, MIS12, DGKQ, PID1, SAP30, PDE11A, MAPK12, MARCHF6, VIT, PDXP, MRPL49, PPCS, TUBA4A, ARFGEF2, PDCD6IP, RIMS2, GNAT2,
CNTN6, MMAB, SMC1B, AFG3L2, LYAR, IGFBP7, LRIG1, ADGRE5, PEX7, ZBTB17, AFF4, TBCB, TBCA, ATP1A4, WNT8B, AKIP1, CCT7, SIK3, SLC1A6, SLC24A3, H3C2, H3C7, H3C8, H3C4, H3C12,
H3C11, CCNF, UAP1, TGM3, GPR3, GPR148, ANP32B, TRIM22, FZD8, TNS2, MIR31, RP9, NOVA2, DAB2IP, CORO1B, NTRK3, PRKCH, UGT2B17, CMPK1, ETV1, APLF, RRAGC, CUX2, ALG1, RPS23,
CHURC1, PPP1R3A, EYA2, ACSL3, ITGAX, MAP3K13, F8A1, F8A2, TBC1D1, LIMD1, ST3GAL1, NOXA1, TAOK1, ABI1, MADCAM1, VPREB1, HCN3, PDCD11, PTPRO, DMC1, SCARF1, LPAR5, WNT9A, MAGEC1, KIF21A,
EFHC1, JAM3, LSM11, UBA3, MESP1, PRAC1, IKZF3, EMSY, POLR1A, MID2, FAS, ARPC5, ACAP3, TNFAIP6, NUSAP1, PRKCZ, SH2B1, TDH, CKS2, DPPA2, ELF2, KIFBP, MTX1, KIFC3, NUP155,
ZSCAN1, ROBO2, RPL18, MYH8, PDHA2, WIPI2, ELAC2, PARP10, SRPK2, EEF1G, ATP6V0B, GANAB, RPL26L1, SOAT2, WDR48, RAB22A, MGAT1, PURB, PRCD, RPL37, TXNDC17, APBB2, GGCT, PURA, CTDSPL,
PIGT, SCEL, MIR96, SLC12A2, EGOT, DPY30, SLC16A8, ZNF10, MBNL2, DDX11, ARFIP2, TNPO2, RPS29, SYPL2, TLN2, HMX2, GBX2, CTRB1, UBIAD1, ESM1, RGS11, ZMYND10, NAP1L1, DMWD, RS1,
COG1, ZFHX3, SUPT20H, SKAP1, MPZL1, TUBGCP4, RAB8B, GIT2, GRIN3B, TNR, TNFRSF10C, NSG1, SPIN1, ETV3, CORO1C, MYPN, RIC3, PHF8, PFKL, CNOT3, GCSAM, CYFIP1, SENP6, RMND5A, PDCL3,
PLP2, CBLN1, SLC2A6, HRG, MAS1, WWC1, WTAP, MIR107, CCNO, PUM1, AKAP5, PCSK1N, ATG101, CD207, STK17B, FAM3B, ABCB9, ADAMTS1, STMN4, GPX8, VPS18, SIGMAR1, PPM1E, APOBEC3H, COG7,
EFNB3, MTHFD2, POLE, KIF27, CYTIP, TUBB2B, RPS11, SLC25A13, STMN3, PKIA, NAPG, TNFAIP8, NUAK2, PRKCE, DAP3, FMO3, CAPZA1, UBAP1, TNIK, STRA6, SNX6, XCL1, IL17RC, ADAMTS3, GIN1,
PLPP6, SOCS6, RSPH4A, FAXDC2, PLSCR3, CCL24, RECK, CIAO1, ABRA, CXCL14, SGCE, COX7A1, MOB2, PARD3, TP53AIP1, PFDN4, TNFRSF6B, MIB2, SPC25, PRKG2, LRSAM1, PYM1, INPP1, SCGB1D1, NUP85,
COX6B1, CEACAM3, RNF19A, NETO2, LIN9, YBX2, H1-8, MS4A2, PDLIM3, FBXL3, GAGE12F, RAB3IL1, MT1G, PFKFB1, PIGC, CCAR1, EHD4, TXLNG, IFIT3, CRCP, UBR4, KIRREL3, PTPN14, STRA13, PTCH2,
UBL4A, KLF7, NAGK, SLC4A9, MYOZ2, SLC25A10, LTV1, GPRC6A, LRAT, CALHM1, LAPTM4B, RPL35, UST, MAGEA4, DDX11L8, MAEL, ELL2, BMP3, PLVAP, NOP2, ENDOU, PRKAA2, GAGE12I, PKP3, LPIN2,
NSA2, PA2G4, ING5, ACOT13, KRT38, PTGER2, ULBP2, PES1, SKIC8, RAD54L, STK38L, PRCP, PSMC2, ARHGAP5, MUL1, COL6A1, SRD5A1, POU1F1, NLRC3, BRD1, FZD3, FTMT, ELF5, APBB1IP, DDR1,
RXFP2, PIWIL2, RDH5, NUP50, MAP9, SUMO4, A2M, GLP2R, CD300LF, RUBCN, MYBPH, CD14, PTPRU, RAB11FIP1, GPR143, SNAPC1, PRG4, EDARADD, SYT5, HNRNPH2, PAPSS2, IRX2-DT, AP1G1, UTY, MAD2L1P1,
OPHN1, RNF7, TACC1, NCAPD3, PPP2R3A, PNPO, EEF1D, LARP7, PKP4, ATG9A, STAU2, AGTR2, ETHE1, USP33, HOXB5, SEC24C, DLX4, AKAP7, LRWD1, KRTAP1-1, SETMAR, TMX1, SPTLC2, IL31, HOXB2,
GLIS3, MKRN1, ASIP, TXNDC12, KIAA0319, NUDT5, MAL, VPS33A, ELOVL1, FOXF1, TNRC6A, PROC, ACSL5, CHRNA5, MMRN1, TRIM72, NPY5R, AAK1, PYGO2, MYT1, SLC39A7, HBS1L, NPHP3, SPTLC1, HPCAL1,
KLHL17, CLEC11A, KAT6A, EFHD1, SPC24, STAMBP, MAP2K2, WDR82, ERCC3, NDUFB8, MYOF, VPS54, DDX25, GRK3, CD109, CDK13, TNFRSF4, TPBG, COL4A1, DMBX1, SH3KBP1, KERA, RLN2, SLC25A5, EMX2,
CST1, DLL3, RAD51D, ITLN1, STAC, RPL7P32, NUAK1, PMAIP1, ECH1, RPS6KA2, USP22, BPIFA2, HLA-DQA2, HOXD10, SLC2A4RG, ACSS3, ANAPC4, EIF1AY, HERPUD1, PYDC1, MARS2, PSMD1, CD1A, CPA4, KCNK3,
THEM4, TPRG1L, LPAR4, CELSR1, CC2D2A, PRICKLE1, WDR62, EPHA1, IFT52, LUZP6, ACOT2, UHRF2, ATP2C2, LHX1, USP9Y, AHCTF1, ICAM5, GMPR2, SEMA6A, ZNF350, PHAX, BCL9, CAVIN2, TRIB1, ASF1B,
CISD2, AGK, EMG1, NDFIP1, SAE1, HMGN5, RAB33B, ACSBG1, CRELD2, TNFSF15, PTPRK, CCNT2, UBE2E2, ANAPC10, BAZ1A, GRM3, TACC2, NAA30, PDE9A, PSMD13, PDP2, FOXO6, TGM4, POLR1H, OAS2,
WNT16, BZW1, KIDINS220, LRRC7, GET1, PRM3, KIF1C, LASP1, H1-10, HELLS, GPX6, CHN1, OGN, TCF21, MAPK13, SPDEF, ROMO1, TNFSF18, SEPTIN8, TUBE1, PYCR3, FLVCR2, NCF1C, TXNRD3, TRNAU1AP,
KIF13B, F13B, LRRFIP1, CACNB4, SNTB2, RILP, MLLT6, KCNN2, GSTM5, HABP4, SLC25A31, BEAN1, CDH19, RFX3, ARHGEF16, ATP6V1H, NTSR2, SLC51A, ARHGEF25, EEFSEC, SCAMP2, UNC5B, SERPINB5, LMF1, CEP164,
NBL1, SIAE, USP36, EPS15L1, CAPG, LPCAT1, GPR50, PFAS, MAFA, NEU4, CDY2A, ZIC2, GMDS, FBLIM1, BTLA, PHF6, JPT2, FCN3, NCF1, STARD3, ZBTB20, LARGE2, SKA1, SPPL2B, RNF6,
GIMAP5, MED14, SLC5A6, BOK, CYP4A22, FABP1, LHX9, NOX3, TAF3, MIR192, WBP11, RAB3GAP1, HNRNPUL1, PZP, NXF2B, FUT6, NXF2, DUSP10, C11orf58, COG5, COL3A1, ADAM19, RNF11, SAP18, SLC37A1,
TGM5, EGLN1, NDUFS2, PRKCG, SLCO2A1, DIDO1, GRIK2, CEP57, IGHV3-9, FAAP24, ARHGAP24, STARD5, FGF14, BLOC1S4, NUCKS1, SPTBN4, MARCHF5, BHLHA15, MACROD1, COL4A2, MACC1, CSTF3, RHOU, NELL2, PDE8B,
PON3, MS4A3, HTR3B, CTSF, ZNF347, PPT2, TEAD4, FGF11, GEMIN6, ACRBP, CYBRD1, COBL, GCA, AP1S1, B4GALT5, PNISR, NPBWR1, RAI1, TAF4, PRSS50, TWF2, TESK1, DERA, RESP18, LAT2,
BNIP1, SERTAD1, TAC3, PUS1, CA11, SERP1, PSMB2, HERC1, THAP1, AMOTL1, MAPRE3, MTNR1A, SLC50A1, BPHL, BEX3, ADGRL4, PRSS58, GUCA2B, BIRC6, SCRIB, MSRB1, LMO7, WDR19, GTSE1, XPO4,
GUCA1A, SPRYD3, GTF2F1, IL1RAP, TNFAIP2, BCL2L10, EFHD2, PIK3C2B, MSTO1, FGF13, RASIP1, PPP1R15B, HSPA14, TTBK2, ANKRD27, BICD2, LZTS1, MYO5C, TUBA1B, SLC31A2, SLCO1A2, LRG1, SLC12A3, PFKFB2, EVI5,
CDH7, SZRD1, PDE1B, GPR35, CYTL1, VRK2, RAP2A, LAPTM5, FBXO11, PDCD1LG2, ANKRD6, SGMS1, NPM3, SYCP2, SLC4A10, INTS11, SNPH, LCA10, COX6C, PDZD2, NAP1L2, ST8SIA4, FETUB, PDIA2, SLC23A2,
HSD17B7, TNXA, HES2, MARCHF8, SH3PXD2A, WIPF3, CMIP, IFI27, FAT4, C1GALT1C1, RBPMS, FPGT, LPAR1, RPAIN, CHRNA3, ACP4, SLC2A9, PAK3, GPAT4, CAMK1D, ALDH4A1, GSTK1, DKK4, MADD, CETN3,
ACMSD, MIA, IL10RA, OR5AC2, KIF22, SERPINF1, DPP6, STOML2, PARP14, CEP104, HSPA1L, CCL14, NFX1, DOCK3, CD93, RALBP1, EVC2, ZAN, KCNJ13, TNNT3, TKFC, CLDN18, ARHGEF19, KCNB1, SIX6,
CDV3, SYT11, CLDN16, NANS, OMA1, SNTG1, UACA, MCCC1, KCNMB1, ZCCHC7, PLEKHG5, BEND3, TOMM7, URM1, MFSD8, MARK1, POFUT1, NOVA1, CCT2, PRICKLE2, DEFB103B, SSR2, GPR6, HACL1, MAP2K7,
CDNF, AKAP8L, ARHGEF28, RPL39, SNX4, SEM1, BAIAP2L1, PALM, WSB1, ELOVL3, ZNF331, ST6GAL2, DKK2, TMC1, HTR5A, BCLAF1, BSND, DUSP2, ZNF274, SETD1B, JCHAIN, BSX, ARID3A, MYO18A, FNBP1,
CERS2, BABAM1, RALY, PHRF1, GFM1, FGA, HNRNPR, PEX11B, LHX6, RPS26P6, LZTS2, CCL23, G3BP2, QPRT, NOSTRIN, IRAG2, FICD, ITPKC, AP1AR, CAVIN4, ORC3, HPSE2, IGLV7-43, SLC8A3, ATF7,
CERS5, IPO8, GSX1, NSMAF, OLA1, DSCC1, PI4K2A, GFM2, PCF11, DPPA3, CELF4, RAB4B, STEAP3, MYO1F, PDE4DIP, PDE7B, MTBP, CTNNA3, PLA2G4C, KANK1, ABCC9, CER1, KCNN1, ZC3HC1, RETNLB,
CCL25, TNFSF12, SYNJ2, HSPA6, GML, ATP6V0D2, CDK16, MAT2B, EXOSC2, SLC67A1, PYCR2, ARL5B, ERVFRD-1, PPP2R1A, YARS2, UFD1, LGALS13, POLN, TADA2A, RENBP, NLGN2, DAOA, NEGR1, C19orf33, KDM4C,
CHMP4C, PAWR, PTBP3, FGF20, DNAAF4, ZRANB2, MYH14, PPBPP1, KIF14, NLRP10, TUBB1, SYBU, APOBEC3D, JADE1, SPRR2A, UBE4B, DEFA3, TRAPPC2, COX6A1, PPFIBP2, CDH16, CERS6, CDCP1, RAVER1, MELK,
OLFM4, PPME1, SLC19A1, ST3GAL4, UNC119, FAIM2, CCL26, RDH10, RPL23A, TEC, SMARCAD1, MNAT1, TRIM9, AADAC, RIOX2, TOMM5, PSMB3, PEX5L, HELZ, SLC27A5, HCCAT5, LIN7C, COX6A2, SLC6A15, HOOK1,
ZNF217, ARHGAP17, KRTAP1-3, FZD10, WRAP73, PIP5K1B, CRTAP, AUP1, CERKL, MARCHF1, CDKN2D, TBCD, ALDH6A1, RPL13, SYNE3, UQCRB, DHTKD1, IFT80, CRIP2, RGL2, TNNI2, USP25, NKD2, SEPTIN3, BAALC,
TROAP, ANXA8, FKBP1B, LOXL1, SOX18, DYM, CAPN8, ENTPD3, ATXN10, KLRC2, USH1G, ABCB10, SLC2A3, YRDC, RRAD, MUC3A, PAPOLB, PTGR1, OR3A1, ABCD4, PTPN4, ANGPTL6, IL17RA, CYB5R5, RLIM,
CRHBP, DNAJB4, BACH1, MIR25, CCDC85B, PHC2, HHIP, ALOX15B, HEPACAM, SURF4, CDK14, CAPN5, PTPMT1, ASXL2, SCN1B, USP19, ESYT1, PDCD10, ETV5, SLC30A7, DLX6, BAG5, WDR11, RASGRP2, ZNF423,
INPP4B, CNN3, ADGRE2, FSIP1, KCNQ5, DOC2B, SFI1, GABRA5, BBS7, HSD17B3, NPFFR1, PAQR3, MT1B, SNX18, UPF3B, GNAT1, DGAT2L6, MAK, TMEM106B, MATN1, IMPACT, NAP1L4, KHK, NISCH, MUC16,
SLC5A11, NCAPD2, ITGA1, CCNB3, ICOSLG, COG4, CLEC4E, RPP25, RNF135, KAT8, TIMM13, GTF2IRD1, TUBGCP2, HTR1B, ICAM4, MMEL1, BMP8B, AFG2A, GABRA1, PROKR2, HOXC6, HEBP2, GPR12, DDX56, NME7,
CYB5R1, FOXQ1, CLTB, EYA4, NABP2, SLC38A4, STUB1, TADA1, CNPY3, PXDN, PPP4R2, FBLN5, SLC26A8, PPP3R2, PHLPP2, TBX6, PROK1, GLRA1, NKX3-1, HIRA, NEIL2, SLC13A3, LMLN, ZBTB48, NINL,
MRPL12, EXOSC5, PSMB11, CSRP2, TAF7, IPO9, REEP1, INPP5E, CTRB2, RPL31, TEN1, PACS2, PCLO, SERBP1, PARD6B, COPZ1, PPM1F, PAQR7, IFT54, ATMIN, VPS8, ANO6, PCDH7, FBLN1, ROBO4,
RBMS2, DUSP7, LINGO1, RMDN3, CYB5R4, SEMA4A, YIPF2, CENPW, DRAP1, ELSPBP1, PATZ1, DNM3, PLCE1, RDH12, FBXO8, OXGR1, MMP19, WHAMM, SLC20A2, EFNA4, GSTM4, ADI1, COL13A1, MT4, KDM4D,
SMYD1, PNRC2, LECT2, SORBS2, TSPYL2, MT1H, ADCYAP1R1, HSBP1, RDH8, IZUMO1, SPRR3, TCL1B, COX4I2, FGF17, SYNRG, SHROOM3, CAPZB, DNAH11, CAMKV, SARNP, MAPK15, TOP1MT, NTPCR, FBF1, CTAG2,
MCOLN3, CHAC1, MYO18B, RNF123, CDH8, MT1F, STARD6, MUSTN1, DUOXA2, CHRNE, FXYD2, ITGB5, SLC24A4, QRFPR, JPH3, FGFBP1, DGKI, RTN2, VBP1, ADGRG1, KLF3, ERN2, SLC5A3, NPRL2, CAPN9,
HOXA4, TOB2, INTU, PPIL2, TMPRSS13, CLNK, EDEM3, GALNT12, INPP5J, LNX1, ATP6V1B2, CDK2AP1, COPG1, KLK5, HAUS3, WFDC2, SNF8, LGTN, SBF1, MTRF1, GUCA2A, APC2, LSM5, MMP23B, PREPL,
AKAP11, CLTRN, KCP, KCNC2, SAR1B, ARMC1, PDLIM1, NANOS2, ARAP2, LIPI, MYCBP2, IGLL1, TRAF3IP2, ZNF202, LSM10, ATP6V1C1, ADAT2, SLC26A9, MIR133B, POU2F2, DPY19L2, MAP3K10, ZMIZ1, NCR2, COQ6,
CCT8, NFE2L3, SNRPD2, SLC22A3, FMNL2, TUBD1, WNT8A, PCGF1, AVIL, CSTF1, SMARCD2, DDX3Y, ATP1A2, VPS26A, CARD14, TOM1L1, MICOS13, FRG1, CYP2S1, DOCK7, SERPING1, SLC7A6, FCRL3, DBR1, SERPINA3,
TAGLN3, TGM6, AP2S1, FOXI1, KPTN, PTPN21, ALOX5AP, GRSF1, FCGR3B, MID1, COX7C, GADD45GIP1, CCIN, MTMR3, S100A14, KCNH6, SOX13, GNL1, GNL3L, CLCNKB, S100A3, P3H1, NUBPL, COG6, WIPF1,
POMGNT1, MAPK8IP1, NELL1, SLC25A23, KLC3, CRYBA2, CDY1, RUFY1, TENM1, DNAJA2, SLC5A2, SEPTIN1, SOX21, CD200R1, ZNF83, PLXNA2, RNF5, ANKRD23, PIGY, ICA1, ULBP3, BMP10, POMT2, SYNGR2, KIF3C,
SEZ6L2, MMADHC, MLLT3, DUSP9, GSC2, PIH1D1, DGKE, ITGB3BP, TBX15, PIGM, PIP5K1A, CRYBA4, CST2, WAC, NGEF, TSPAN7, RPS28, CASS4, SLC35A3, UQCRQ, DNAJB11, IGF2BP3, DCDC2, AASS, MFRP,
SF3B1, AGAP3, AMOTL2, CACTIN, SULF1, UQCR10, MED19, SRGAP3, EPHA5, LGR4, CALCB, SNIP1, ZNF197, GNRHR2, MAP3K14, ALKBH3, PRKACB, NFATC2IP, IGHV4-39, ARHGEF9, MOGAT1, DNAI2, TIMD4, CAPN6, LRRC25,
RNF40, MIR183, AGO4, COL10A1, LYL1, DTNB, SLC39A1, VCPIP1, USP11, ADH6, CYB5R2, RCAN2, ILF2, NGLY1, SSX2IP, P2RY12, CHRM5, EIF3M, KATNA1, SLMAP, SYT9, FNIP2, IFT140, SEPHS1, SLC22A7,
ZBTB32, ABCF2, LTK, ELOVL2, QRFP, SPEF2, PFKP, PRDM14, MOAP1, TOMM34, NAA35, GPN1, KCNH5, HTR7, ANO5, C20orf144, RASGRP3, IL20RB, ATP6V1A, PDE6A, MGST3, CIB3, ALG12, CHRDL2, DNAJC3,
DDX46, PTRH2, RFX2, EPHB6, BMAL2, ESRP1, TRAF7, LEFTY1, MEI1, GOLM1, FOXE3, NDUFA12, GEMIN7, TNS3, GCM1, FUCA2, SURF6, MED15, RSPH6A, HPS5, LINC00207, FUT8, UGGT2, VSX1, DPPA4,
PXT1, SLIRP, BTN3A1, BCAP29, SSU72, NAPEPLD, IP6K1, KRT72, POSTN, RPLP2, NMRAL1, RETREG1, SYNGAP1, TP53BP1, CIC, NUDT1, CACNA1D, PECR, LAIR2, CCM2, SERPINA12, GABRD, PRKY, MIRLET7C, SLCO3A1,
CLTA, ACOT8, PGP, JPH1, RAD1, NTAN1, PRKX, ZFYVE26, NAB1, CNGA4, EMX1, AGPAT1, ZDHHC2, USP28, NDRG4, MICAL2, FAM170A, EDAR, PRMT7, OPCML, NUP35, KRT37, TPD52L1, ALG11, STK24,
C5, PCDH10, GLMN, DTX1, SLC52A3, H1-7, IPO4, CASZ1, MLKL, PTPRS, USP3, EBP, GPD1L, TTC39A, BRSK2, CABP2, CEP63, KCNAB3, HNRNPLL, MED26, GRID2, RNF115, EDEM2, KRT85, RARRES1,
MED6, CENPN, CPSF2, PRLHR, PDSS2, EDC4, SPPL2C, SEMA6B, IMMP2L, IFI44, RAB33A, SLC6A11, NALF2, CNN2, NUDT3, IL5RA, SMARCD1, CCN5, ADAMTS9, TANC2, IFNGR2, CHD6, DAPP1, SKA3, CD180,
HLF, TIPE2, IL13RA2, COX15, KRT34, MIR185, FBXL5, BPIFA1, GYS2, NTM, B9D1, ITIH3, RPS27L, DDHD1, MAGED1, AVEN, PDLIM4, MTRF1L, HPS6, FGF12, CCDC34, SPAG4, FN3KRP, EMP3, NME6,
ZPBP, FAT2, ITGB1BP2, HES4, CNNM2, TAP2, CAP1, ARPP19, ECM1, CLDN8, CDKN2C, CES1P1, CASP8AP2, SP140, TAF12, ABR, TXNL4A, CDC42SE2, GPAA1, FCAR, CNOT6L, TRIM16, SLAMF7, ARL6, SNX33,
CIB2, NBEA, FCRL1, CACNA2D1, ENSA, PTPN7, TAB2, PSMC3IP, TRIM55, SYTL2, PLAAT3, TXNDC5, ZNF692, LRP1B, NDUFC2, FUBP3, HEXIM2, FOXL1, MED21, DAZAP2, IMPA2, SLC38A1, SUGP1, COL4A3, TESC,
APIP, FMO1, TCP11, HTR6, TLE3, ITGAD, WEE2, BAGE2, ANP32E, HIBADH, CUTC, PPA2, LILRB4, LCMT1, IL1RAPL1, MIR137, NOSIP, PRELID1, PRPF40A, SH3BGRL3, LILRB1, NRARP, CYP46A1, ST8SIA1, GNAI3,
ARHGAP8, VNN2, PRUNE1, XPO6, DHX36, STC2, CAPS2, SPINT1, DCLRE1A, UBASH3B, RFX4, CRTC3, METTL3, TUFT1, SPATA16, CREG1, RAB26, DSG4, SEC16A, UQCRC1, KLHL1, FIGLA, NOL9, RGS9, ITSN2,
TFAP2B, COCH, ARFGAP2, BBS5, IFNL2, CEMIP, NIT2, JSRP1, SLC30A10, RPP14, ZNF318, XPO7, POPDC1, PMPCB, CPZ, NUP160, HOXB6, GSTA5, FUT1, FGF6, LUC7L3, DPF2, CYB5B, NELFA, OR10T2,
DOK3, KDM1B, CCP110, ST3GAL5, DNASE1L1, SLC4A1AP, HELB, SEH1L, DHX29, MIR15B, TFAP2C, UBE2D3, LSM7, FBXO44, MOB1A, HTR1E, VNN1, RASSF3, LBX1, CARD16, USP6, SIPA1L1, LARP1, LTBP1, PPP1R17,
TRAK1, DAAM2, NIPA1, CLIC3, MON2, GMFB, GPLD1, RGS20, RPL36AL, ELP4, FUT5, FMNL3, RNF17, CLDN2, ZNF24, DESI2, GDF11, PRPF40B, MASP2, SPIN2A, TRIM8, NOBOX, ACVR2B, PRKCB, MEIS2,
MGRN1, MAU2, GPR78, GPM6A, FXYD6, UBE2D1, SCGB2A2, CTPS2, IFIT5, PDK4, SERPINB13, FUT7, IL18BP, SBF2, HNF4G, SYT12, PADI6, TMF1, SLC6A19, CREBZF, LMTK1, TMPRSS6, TRAPPC4, SNAPC2, PLEKHO1,
COX7A2, DGKG, TRIM44, OSBP2, NUDT16, DLG5, RAB20, TDRD6, MIR4315-2, MIR4315-1, NRN1, LIPC, ARAP1, GLYCTK, UBE3C, ITPK1, SGPP1, PDCD2, PDE6C, MELTF, BRAF, HMGN3, SLC39A5, DDR2, BOP1,
GSTT2B, NAT10, AGMAT, ST3GAL2, SMYD2, MAP3K4, CROT, NLRP14, KLK14, ERI1, PHF10, SEPTIN12, LHX8, FBXL15, CD320, BEST3, CLRN1, SOBP, SLC22A4, NUP50P1, SLC45A3, CLSTN1, CWC25, THEM5, SLC15A3,
RGS9BP, SSNA1, RAB9A, PRPS1L1, PLB1, LSAMP, MECR, CHRNB4, TBC1D7, HLX, PPP2R2B, SEMA4B, BHLHE22, NVL, SEMA3C, PLEKHA3, ANKRD42, STPG1, CTDSP2, PFDN5, SYNJ2BP, HORMAD1, MIR26B, ARFGAP3
